Organism: Mus musculus
Source: Gene Ontology annotations
Aspect: biological process
Evidence codes: IMP mutant phenotype; ISO sequence orthology

Genes annotated directly (2):
- Mafb (MAF bZIP transcription factor B): involved in, IMP PMID:27181683
- Hoxa1 (homeobox A1): involved in, ISO

GO term: abducens nerve formation
The process that gives rise to the abducens nerve. This process pertains to the initial formation of a structure from unspecified parts. The motor function of the abducens nerve is to contract the lateral rectus which results in abduction of the eye.
Identifier: GO:0021599
Parent terms: is a cranial nerve formation; part of abducens nerve morphogenesis
